PMC7566571-supp 075176.120 Supplemental Tables.xlsx-Supplemental Table S9-Down In OE HAC 1
Homo sapiens, Enrichr library Rummagene signatures

Study: PMC7566571
Set type: gene sets mined from supplementary tables of open-access papers
Resource: https://rummagene.com/

Labelled down (428):
CAMSAP2, RAB38, APOBEC3B, MAFF, ZFAND2B, TMEM150A, TNFSF13B, IFITM1, MED28, HFE, NCOA4, RUNX1, XPR1, CLIP1, JARID2, B4GALT3, NOL3, MAP1LC3B2, ZDHHC7, MSANTD3, MRPL13, LONP2, PALMD, FRMD8, CEP350,
MCUR1, POLR3A, CLDN23, RNF38, CLCN7, MED20, DEPP1, PRPSAP1, RBP1, SLX9, TNFRSF10C, ITGB8, UROS, FAM43A, PIGA, DICER1, SDHAF2, IL18BP, EXO5, SECISBP2L, NSMF, IMP3, TULP4, CDK18, KCTD20,
PHF11, EIF2AK2, HECTD3, EVI2A, BCKDHA, TRIM25, BCL3, PRKCD, HTR2A, DHX32, ARRDC2, GPR88, NFX1, CHUK, SUPV3L1, MKNK1, ISG20, BEND5, ELAPOR2, TPTEP2-CSNK1E, XAF1, TRIB3, TMOD1, KCNQ3, SHFL,
MAP3K8, OSR1, PARP9, ARHGAP28, WSB1, ENTPD3, CCL20, TGFBRAP1, LRFN4, NARF, DEF8, RAMAC, LCLAT1, PARP10, TXNIP, PAG1, KYNU, ZNF607, TMEM250, PTBP3, OPTN, NTN1, ZNF518B, APOBEC3F, IFIT3,
MKLN1, H2AC18, GDF15, PFKFB3, NAMPT, RSPO3, RGCC, YWHAB, LIPT1, ARFGAP2, ANKRD37, RNF114, NET1, IRS2, ATP6V1A, SLFN5, OAS2, PLEKHO1, LYN, FBXO34, HOPX, TLE1, CDC14B, BIRC3, PPP1R2,
SGIP1, TRIB1, TNFRSF10B, PCNX4, OAS3, EFNA4, TBL1X, SOX4, DDIT3, STEAP2, RETREG1, HOXC6, MMP1, GFRA2, IRF7, MCOLN2, OBI1, FOXN3, DNAJA4, UHMK1, TRAFD1, SLC19A3, PRUNE2, LRFN3, PPP1R21,
CYB561D1, MT1X, TMBIM6, GLB1, GADD45A, SYNJ2BP, MED30, RASSF5, RIGI, OSGIN1, ATP6V0A1, TNFAIP6, SIN3A, MT3, MT2A, FOXD1, RNF170, VBP1, APOBEC3D, CFAP69, CDC14C, SPRY4, MATN2, ICA1L, FCGR2C,
RCL1, N4BP2L2, ZFHX3, EPSTI1, APPL1, H2BC5, LRRC37A3, LRRC37B, CDS2, MOCOS, SNX29, SARAF, OASL, MAPKAPK2, STX12, ACSL3, CYTH1, HERC6, MRI1, ZBTB21, ZNF395, TNFRSF10A, ISCU, ABHD17C, KHDRBS3,
LRRC37A2, MCRIP1, DENND5B, SP100, TPST2, NSF, SOCS3, NR3C1, SNX29P2, MED9, TRMT112, SLC2A1, TBL1Y, FNIP2, BST2, PSD4, SLC35D2, H2BC13, IFIH1, H1-10, FAM117B, BCL2L13, CSNK1E, SLC35A2, ACOT2,
ACOT1, SCG2, GID8, HLA-DRB5, TRIM21, YPEL5, TMEM140, TDG, SLC5A8, SLC7A5, WTAP, RGS2, CERT1, HECA, ADAR, BET1, NMB, HLA-DRB1, HELZ2, ZNF419, PPP1R2B, CLP1, IFITM3, IRF2BP2, CBX7,
RAMACL, MAP1LC3B, ABTB3, PFKFB4, RPS6KB1, TRIM33, RSAD2, ANTXR1, DDIT4, TMEM245, UNC93B1, EI24, H1-0, PIM1, PTGER2, PEX19, TRIM13, TOM1, CCT2, CHKB, OAS1, CDK19, MRGBP, PLA2G15, PLIN2,
PSMB9, OXSR1, HDHD5, HLA-DRB3, CNOT8, SRPX, TMEM203, ZMYND15, KDSR, FRMD8P1, C2CD4B, SETMAR, MFSD1, FGF11, ZFP91, TBC1D9B, CYP26A1, MBP, RHOT1, SPSB1, HINT3, GALC, WASL, HLA-DRB4, H1-2,
CRISPLD2, APH1B, TBC1D16, FCMR, ATG2A, YAP1, RNMT, CA12, RRAD, H2AC19, SLC2A5, IRX6, RNF31, NECAP1, SELENOT, PGM2L1, ADARB1, MRPS7, NSMAF, ADGRG1, DAPK3, TRIM69, BUB3, NACC2, RO60,
H2AC8, ZEB2, PLK2, ZNF773, MRPL14, ZNF263, NIPA2, NKIRAS2, DBT, TRIM66, SLC39A14, JUNB, GCNT3, IFI44L, ATP6V0D1, PNPLA7, H2AC20, SBNO2, ZCCHC14, LAG3, DDX60, SLC25A24, SNX30, H2AC4, RALGDS,
DDAH1, IRF1, FAF2, HLX, LY6E, STC1, SELENOF, LACTB, ZNF473, FAM110B, UPF2, MTR, IAH1, CRBN, LANCL1, FAM53C, BNIP3L, ANKRD10, BMP2, CASP1, DAPK2, CBLB, STXBP5, FCGR2A, TIPARP,
TNFRSF10D, THAP12, CNOT4, APOBEC3H, TRIM38, PLEKHA4, NPEPPS, CCL8, MSC, STAT1, WDR59, SLC25A23, MYPOP, NFIL3, LRRC37A, SSTR2, CA9, DDX41, FILIP1L, TYMP, CLPTM1L, C2CD2, TNFAIP3, GPR19, SP110,
TFAM, NCK1, STAT2, AMDHD2, FRMD6, GPT2, FCGR2B, PPP1R2P1, MID1, MAFB, STEAP3, PTGER4, ATP6V1D, DUSP18, CNIH1, IFIT2, CEBPB, MAOA, MED29, MFSD12, APOBEC3G, VPS51, ENO2, ZDHHC17, WARS1,
MRPL44, PARP14, ATP6V1G1
